Organism: Candida albicans SC5314
Source: Gene Ontology annotations
Aspect: biological process
Evidence codes: IEA electronic annotation

Genes annotated directly (1):
- MNE1: acts upstream of or within, IEA

GO term: Group I intron splicing
The splicing of Group I introns. This occurs by a ribozymic mechanism where the intron sequence forms a distinct 3D structure, characteristic of Group I introns and involved in determining the locations of the splice sites (there do not appear to be consensus splice site sequences) as well as having a role in catalyzing the splicing reactions, though protein factors are also required in vivo. Splicing occurs by a series of two transesterification reactions, generally with exogenous guanosine as the initiating nucleophile. The intron is excised as a linear piece (though it may subsequently circularize).
Identifier: GO:0000372
Parent terms: is a RNA splicing, via transesterification reactions with guanosine as nucleophile
